negative regulation of establishment of protein localization
Mus musculus, miEAA, miRPathDB GO Biological process mature

microRNAs (5):
- mmu-miR-151-3p
- mmu-miR-1a-3p
- mmu-miR-206-3p
- mmu-miR-378b
- mmu-miR-463-3p
